Organism: Homo sapiens
Source: miEAA, NPInter mature

microRNAs (28):
- hsa-miR-548o-3p
- hsa-miR-1197
- hsa-miR-29a-3p
- hsa-miR-4329
- hsa-miR-200b-3p
- hsa-miR-650
- hsa-miR-4257
- hsa-miR-1304-5p
- hsa-miR-200c-3p
- hsa-miR-4251
- hsa-miR-513b-5p
- hsa-miR-548f-3p
- hsa-miR-1323
- hsa-miR-1224-3p
- hsa-miR-224-3p
- hsa-miR-421
- hsa-miR-591
- hsa-miR-548e-3p
- hsa-miR-29b-2-5p
- hsa-miR-3065-3p
- hsa-miR-3122
- hsa-miR-429
- hsa-miR-1183
- hsa-miR-767-3p
- hsa-miR-548a-3p
- hsa-miR-3140-3p
- hsa-miR-466
- hsa-miR-29c-3p

microRNA set: TUBB2A
